Organism: Homo sapiens
Source: Harmonizome dataset GO Biological Process Annotations 2023
Set type: biological process
Association: gene-biological process associations from curated gene annotations
Measurement: association by literature curation

Genes (10):
- NOP53 (NOP53 ribosome biogenesis factor)
- FLNA (filamin A)
- BEND3 (BEN domain containing 3)
- MACROH2A2 (macroH2A.2 histone)
- BAZ2A (bromodomain adjacent to zinc finger domain 2A)
- CREBBP (CREB binding lysine acetyltransferase)
- ACTR6 (actin related protein 6)
- MACROH2A1 (macroH2A.1 histone)
- SMARCA5 (SNF2 related chromatin remodeling ATPase 5)
- MAF1 (MAF1 negative regulator of RNA polymerase III)

Gene set: negative regulation of transcription by RNA polymerase I
Any process that stops, prevents, or reduces the frequency, rate or extent of transcription from an RNA polymerase I promoter. (Gene Ontology, GO_0016479)
Link: http://amigo.geneontology.org/amigo/term/GO_0016479
